Organism: Rattus norvegicus
Source: Gene Ontology annotations
Aspect: molecular function
Evidence codes: IBA biological aspect of ancestor; IDA direct assay; IPI physical interaction; ISO sequence orthology

Genes annotated directly (3):
- RT1-A1 (RT1 class Ia, locus A1): enables, IPI with B2m PMID:11773898
- RT1-A2 (RT1 class Ia, locus A2): enables, IBA; ISO
- Fcgrt (Fc gamma receptor and transporter): enables, IDA PMID:2911353; IBA

Genes annotated directly: enables, ISO (4):
Hfe, Mr1, RT1-CE16, RT1-CE5

Genes annotated directly: enables, IBA (5):
RT1-M6-2 RT1-M2 RT1-A H2-m10.6l RT1-M1-5

Shown not to apply (1):
- Mill1 (MHC I like leukocyte 1): enables, ISO

GO term: beta-2-microglobulin binding
Binding to beta-2-microglobulin.
Identifier: GO:0030881
Parent terms: is a protein binding
